# interleukin-12 receptor complex

Organism: Macaca mulatta
Source: Gene Ontology annotations
Aspect: cellular component
Evidence codes: IEA electronic annotation

A protein complex that binds interleukin-12 and that consists of, at a minimum, a dimeric interleukin and its two receptor subunits as well as optional additional kinase subunits.

Genes annotated directly (1):
- IL12RB1 (interleukin 12 receptor subunit beta 1): part of, IEA

Identifier: GO:0042022
Synonyms: IL-12 receptor complex
Parent terms: is a plasma membrane signaling receptor complex
